# WIP5 binding targets

Organism: Arabidopsis thaliana
Source: Plant Cistrome DAP-seq (O'Malley et al. 2016)
Assay: DAP-seq on PCR-amplified, unmethylated leaf genomic DNA
Peaks: 4920
Target rule: peak summit from 1,000 bp upstream to 200 bp downstream of the gene start

Genes with a peak near their start (1288):
AT5G49420, SCPL11, MIR399a, AT1G72416, BCA6, AT5G14520, SOG1, AT4G23950, AT1G10800, PDE149, IAA19, MYB41, AT4G09160, AT4G18335, AT5G27850, SUMO1, SUVR2, VGT1, AT3G45390, AT1G10100, AT3G23690, AT5G04980, AT5G07260, AT1G54020, AT4G15710,
AT3G58610, AT2G11852, AT1G53785, CYP702A2, AT2G46060, AT2G16881, AT1G60505, AT1G67850, AT2G37680, LrgB, AT4G27875, AT5G15260, LEP, AT3G44935, AT3G14830, AT4G00290, AT5G06125, TFIIIA, AT1G10120, NF-YB6, PYR1, AT5G35300, MOM, AT2G02050, AT4G33700,
GH9C2, NADP-ME2, AT3G24040, AT5G59740, AGO1, HIPP27, AT4G02400, AAS, NdhM, AT1G21651, AT3G60328, PGDH, AT5G36980, RPF1, MEF18, AT1G63790, AT3G27470, AT4G34950, AT1G77746, BIM2, AT1G05960, PUM18, AT3G58700, AT1G01890, AT5G57100,
AT4G31355, DSS1(I), AT2G35742, AT4G28160, SRS4, HAP13, AT1G03240, EMB1793, AT2G39960, AT3G47550, AT2G13950, AT1G24240, AT4G04090, AT4G31250, Phox3, AT3G56610, AT2G27420, AT1G52380, CSLC12, AT5G51730, AT2G24170, AT4G32350, AT1G21660, AT1G51320, MAKR6,
AT1G65510, AT3G09585, AT3G15470, AT5G11880, AT2G40435, AT2G38646, AT5G41060, LTO1, GSTU5, AT5G33370, MIR166e, AT4G05630, ROPGEF1, SHL1, AT1G64563, HB20, AT1G49650, AT3G01960, RGTA1, AT5G41614, RCF3, AT1G56030, AT2G41750, AT4G32110, AT2G34010,
AT2G16535, AT5G24180, AT1G07440, AT1G08270, AT1G50920, LCL1, AT5G42200, ckl10, SHI, AT2G16880, AT5G18420, AT1G79470, AT1G02460, NRT2.7, ABCB6, AT3G05130, AT1G29120, AT4G18450, LAC12, AT3G54550, AT3G60060, MIR822, CRK10, AT5G40270, AT1G21140,
AT3G15010, AT1G55750, ARPN, ATHM3, AT1G17010, SGA2, UPB1, AT5G47290, RPL5B, AT4G15955, OXP1, AT5G24580, AT4G13918, AT5G66260, AT2G27630, AT3G58820, GSTU28, AT3G56180, RHA2A, AT1G27470, AT4G03480, AT4G16444, AT1G25400, AT3G02330, AT5G10120,
AT3G54790, AT2G35744, AT5G22555, AT4G25890, GEX2, LCR32, AT5G04000, AT5G41050, AT2G17050, AT3G47543, AT1G61270, AT3G29230, AT5G16250, BCAT-1, AT2G43745, MIS12, AT3G10530, AT3G27680, AT5G34908, AT2G21120, AT5G13610, AT5G54540, AT5G07475, AT1G53410, AT1G21510,
ATXRCC1, AT3G13662, CYS2, AT1G77200, AT1G28570, AT1G10900, AT3G48030, AGL43, AT5G06685, NF-YA8, PP2-B11, AT4G26542, AT5G46890, AT2G43270, AT1G09410, AT2G30850, HB30, OBE2, AT2G42640, AT5G26970, AT3G02010, AT3G42155, AT4G26830, AT5G09760, AT3G11740,
AT1G57775, AT5G16520, AT1G20870, AT2G35747, dNK, AT5G24940, MAP70-5, AT1G19960, DYW1, SQS2, AT3G15200, AT4G24700, AT1G16489, IQD5, NGA4, AT2G38950, PIMT1, ABCG3, AT1G27435, AT1G34110, AT5G53330, AT5G18661, PDE320, ACLA-3, AT1G70880,
AT3G46810, AT3G57830, AT1G69000, AT1G49940, DEG3, CLPP3, AT1G52680, AT1G09470, SAL1, AT3G04550, AT3G16175, AT5G52890, ACBP4, SNC4, AT5G61630, GLB3, AT5G19750, AT1G07080, UBQ1, AT4G26980, AT3G44760, MEE34, SDR4, AT5G04310, ICU2,
AT5G49040, AT2G35290, AT4G07965, EMB1444, AT2G45180, AT1G01725, AT1G63190, AT4G38650, AT1G27385, AT5G50060, AT4G39675, AT1G35630, AT2G23067, PAP1, AT1G11280, AT2G18860, AT1G54980, PUM5, APT5, AT1G55590, CRK26, AT5G51970, GRF9, SAUR26, AT2G41945,
PIS1, AT3G16060, AT5G40300, AT2G16586, AT1G49960, AT5G22450, AT5G42655, QKY, AT5G45560, AT1G71910, SAUR9, AT5G17610, AT3G25014, NUDX27, AT3G43610, LHCB4.1, APG5, AT1G33110, AT1G14460, AT3G24614, AT3G15357, FASS, SnRK1.3, AT1G66130, GRP17,
emb2737, AT3G26460, HA7, AT3G57070, OASA1, AT5G63390, GGR, AT1G02260, NAT8, AT5G49060, AT1G23280, AT2G16200, AT1G18420, AT3G08660, AT5G66800, AT3G07080, AT4G32370, ATSRL1, FIS1B, APO3, AT3G07522, AT3G11960, AT1G68907, AT5G12420, AAE14,
AT5G64880, ATML1, AT1G05250, APT4, AT3G48275, AT2G25169, AT2G42650, GSTF9, UBP23, AT3G60670, AT5G20820, MYB52, AT2G44830, AT4G14600, AT1G63080, AT1G32020, AT5G04380, AT5G66470, AT3G15640, AT1G78720, NAC102, AT3G51130, RER1B, AT4G37660, AT5G50130,
MIR399d, FRO6, CKX3, AT3G61790, IMP4, CUL3B, AT3G02530, AT5G41270, AT5G39590, PAB4, LACS3, AT1G24390, AT5G49390, AT1G58265, AT2G19540, emb1427, GAUT2, AT5G53490, AT1G35625, MIZ1, AT4G25435, CLE5, AT5G59660, AT2G36885, IQD11,
AT5G06560, ACR5, AT3G18870, AT2G10260, URE, AT3G61390, NAC019, PIRL4, AT3G61389, AT4G30540, AT5G01740, AT4G25900, AT1G10810, RLP14, AT4G00780, AT1G45236, AT3G24615, AT2G17695, AT1G20150, AT4G03830, VRN2, AT2G07505, AT1G13920, AT4G31650, AT1G68630,
AT3G60050, U12, GolS1, PUB49, RPL27AB, AT1G30515, ATGRIP, AT3G21290, RPL4, AT5G06330, AT4G28820, ACA4, AT5G37485, LCR45, AT1G20680, CYCP4;3, BPM5, CBL8, AT4G03020, nMAT1, LARP6c, CYCD3;1, AT3G24715, AT5G39785, AT3G32040,
AT4G11985, ATFP8, EX2, EMB269, CYCP4;1, ATARD2, GRF7, AT5G51890, AT5G16550, AT5G17580, AT4G32342, AT1G14470, AT4G32560, AT1G72010, AT3G44006, AT4G02140, AT2G07687, ABCG12, OFP5, AT3G07830, AT2G33705, AT3G18020, PEL3, FdC1, MO1,
AT5G19720, AT5G17900, AT3G54800, AT5G46970, AT5G54585, EXP3, AT2G01900, REME1, CLE43, IRX14, AT3G01311, TBL33, AT4G03450, AT5G09345, ATCTH, AT1G01880, AT5G55980, AT4G16710, HIS1-3, XIK, DRIP1, AT4G12130, GT13, MED32, CYP86A1,
AGL51, TPPJ, PRX52, RLP54, AT5G10080, PIP5K9, EICBP.B, RALFL17, ACA11, AT1G49350, AT1G06610, AT1G01840, AT1G24430, AT4G14819, CRK25, AT4G28811, AT3G46710, ABCA5, DEG5, AT1G24230, AT1G59790, AT3G25715, AT3G41761, AT5G34871, AT4G33390,
NAC015, AT4G22530, AT3G21480, AT1G11920, AT2G45250, AT5G04700, AT3G54440, AT5G28821, UGT84A4, AT1G51210, BRCA2(IV), AT1G71430, AT3G28810, AT4G01290, AT1G67650, scpl5, NPGR2, AT4G04480, SEOR1, AT5G19510, AT4G32375, TPS9, VAMP713, AT4G06598, REV7,
MRLK, AT3G17080, AT3G43431, AT5G45790, AT4G05460, UGD1, AT2G38150, AT2G36580, AT1G05320, AT5G03090, PCB2, CYP96A12, SUVH6, AT2G43760, SCO3, AT4G35270, AT3G45560, AT2G19582, AT5G42440, AT3G44805, AT5G33393, AT2G41342, AT2G33370, ATCHX13, EXPA15,
AT2G30120, HAM1, LHCB2.3, PR4, CXIP2, AT5G49180, RTFL2, MIR420, CPK13, CID5, AT3G22520, AT4G02850, TASIR-ARF, GIS, AT4G27900, AT1G10110, AT4G12050, AT3G07290, AT1G15480, AT3G53220, AT5G49050, DUF4, MIR399e, HEC1, AT5G02240,
AT4G28397, ZFP4, AT1G25370, MIR169e, AT3G09100, MEMB11, AT4G08210, PRORP3, EBP, AT3G62245, AT4G21890, XTH21, AT4G04650, IMPA-9, AT2G43860, CPB, AT1G63010, AT5G07572, SOT17, AT3G07920, AT5G54890, AT3G28870, RLK902, AT4G10925, AT5G47310,
AT4G01200, AT4G23680, RRP45a, AT2G40510, AT3G03940, CBSX5, MYB87, EMB1303, AT5G26830, AT3G13898, RHD6, AT1G61260, AT3G15750, AT3G03620, ATPMEPCRD, AT5G01870, AT5G49350, AT1G71150, CKX5, AT4G31265, AT1G56090, POR, ATWHY2, NRAMP4, G3Pp4,
AT4G24805, AT4G20250, AT1G08280, PMP22, AT2G24300, AT5G63550, MUR1, BGLU45, AT1G29357, AT1G06002, AT5G37050, AT1G29070, AT5G48200, AT1G68860, AOP1, PAL1, CRCK1, NP3, AT1G09160, CYP71B31, AT3G07010, GSA2, AT1G06590, AT1G20670, AT4G27610,
AT3G61962, AT3G23480, GAUT6, AT5G62110, AT4G38825, CYP71A21, UBQ5, AT5G63380, SIS, PROPEP6, RAC3, AT4G17540, TPPC, AT3G28780, AT5G43570, PDIL2-3, VDAC2, AT5G18090, AT5G15010, AT1G16690, AT5G14880, AT4G31030, AT1G57630, AT5G18362, AT4G17560,
AT5G40070, AT5G58900, AT2G25830, AT1G24560, AT2G43320, OVA2, AT5G23490, GOX3, AT1G06620, EDF3, AT2G35215, AT1G27670, FZF, MNS3, AT1G71780, NADP-ME3, AT1G24160, AT1G14518, LBD9, AT1G29640, AT1G80880, AT1G78476, GXMT1, AT3G61160, AT5G16090,
AT4G09810, AT4G25920, AT3G18880, MLO8, AT1G05840, AT3G25120, MYB12, AT3G26250, AT4G05095, TAF15, PHT1;8, AT1G05310, HA3, AT1G09370, p24beta2, PRXIIF, AT5G63370, AT2G37510, AT1G20875, AT3G24612, AT5G51055, AT5G16040, AT3G08943, AT2G43850, WPP2,
URH1, CKS2, MYR2, AT5G02440, AT4G27395, PEX11C, AT2G28671, MEE53, AT3G06962, AT3G62790, NTRC, RALFL20, AT4G17680, AT3G10890, AT5G22340, AT5G08415, KUOX1, PYL6, AT1G75290, AT1G67148, AT3G56360, AT5G49152, AT1G47485, AT3G25910, RECQ4A,
AT2G19390, PYRD, AT1G21530, AT1G33870, TNO1, RR12, AT5G49950, CIPK23, scpl2, AT5G51840, AT3G56340, AT3G04040, AT4G00893, ANN6, ALMT6, AT3G15630, WIP4, AT3G54080, AT5G23535, AT1G66480, AT2G38330, AT2G40720, AT1G76010, AT1G04850, FUG1,
AT4G26255, AT5G57730, AT5G49140, AT3G53940, AT5G33300, RPN12b, MYB68, AT4G15150, AT3G57480, AT3G27200, AT1G45234, AT3G18362, AT5G25530, AT3G42660, NF-YC12, AT5G19960, AT1G27280, FIB, AT1G06265, PRE1, AT5G67090, MEE27, AT2G21100, AT5G06010, AT4G16195,
AT4G31260, AT4G04315, NAC061, AT4G39590, TSK, AT5G42050, PEPKR1, AT2G01720, AT1G53120, CCT, AT2G10940, AT5G12120, AT5G59385, AT2G22820, AT5G22020, UBQ4, MNP, AT4G18300, AT2G33440, AT1G18410, LAZ5, GolS5, AT1G01500, AT3G49725, AT1G21090,
AT3G21950, AT3G12290, NAC101, AT3G18360, SEN1, AT1G29450, AT5G35910, ROPGEF14, AT4G28420, AT2G45245, WRKY10, CXE18, AT1G73610, TRFL2, GSK1, MOS1, YSL3, smB, AT3G13010, AT3G27027, AT1G27420, PRA1.G2, AT3G61198, AT1G02290, AT5G25630,
HB31, AT2G35345, AT5G48340, ABCG29, AT1G31370, AT1G21835, PPD6, AT4G35263, AT5G53320, AT1G44224, RTFL4, MYB60, AT5G52150, AT4G34840, AT5G12930, DGK7, AT1G09400, AT5G13440, SBTI1.1, AT3G19920, GRF4, SECA2, WRKY62, AT1G75200, AT1G30670,
AT3G06125, PFK6, AT5G26100, AT2G04860, AT3G58060, AT1G73810, AT4G37080, LEA7, ABCC1, AT2G01023, AT3G13677, AT4G02230, CDG1, SPL, PID, TCH2, PDLP1, AT2G16220, AT5G47980, AT3G50400, XTH2, AT3G59800, MPS1, AT4G27290, AT5G49900,
AT3G11950, EXO70D3, MYB84, RPN1A, AT3G08670, AT3G45577, FER2, STR16, AT5G18990, AT1G52930, AT5G10340, PIRL9, AT3G45040, DREB2C, MEE38, MDH, MSI3, AT3G04170, MFDX2, AT3G19360, CYP96A2, CSLA03, AT4G16500, ENODL1, AT1G20110,
RH39, DSK2, AT5G22560, AT3G07730, NAGS2, RBP47C', MIR778, AT5G02910, AT1G78810, CPK4, AT4G18840, MSRB7, IDH1, ATPXG2, AT3G50190, AGO4, AT4G11810, AT5G59270, AT4G17940, UPL4, AT4G01355, AT5G48412, AT3G55520, MIR834, AT5G48750,
AT4G35360, AT5G16340, DL1E, WNK4, SAT32, AT5G59130, PLP4, HAC2, AT3G62870, AT3G05160, AT1G44940, RGF4, MIR835, AT4G33810, AT2G37980, CNGC3, AT1G80250, AT2G18190, ELF9, AT1G60460, AT3G48550, AGL66, AT3G14100, AT5G53310, AT1G16480,
AT1G08165, CPK34, AT3G21371, EIP9, AT5G46595, INT1, UMAMIT31, AT5G67411, FTSZ1-1, CRK7, AT4G28990, AT5G02385, TTL3, CRT1b, AT1G27900, AT3G19910, AT2G40770, ABO6, AT1G26170, AT5G15690, AT5G40540, AT1G61280, AT1G21065, APG10, GLR1.4,
TI2, AT5G24350, AT5G55870, GLR1.3, RAN1, ATGA2OX1, AT3G54240, APRR8, AT1G62770, AT3G23750, ENDO4, AT3G45690, AT3G41979, UGT87A2, AT1G22970, ABCB5, AT5G60350, PUB29, EMB2804, TMT2, AT5G52780, AT5G20500, AT3G44980, AT5G25625, AGL105,
AT4G37895, MBD11, GRP19, AT3G28610, AT3G22450, AT3G62260, AT4G08780, AT1G66220, AT4G17590, SGF29a, AT1G10588, AT2G33890, AT3G14172, AT3G58390, AT5G47300, AT3G24240, AT3G29740, AT3G05230, AT3G14960, FAR1, AT5G51780, AT1G30925, AT1G33640, sks3, AT5G25265,
RGL3, EMB2219, SVL2, ATC, AT3G45720, EXPA13, AT5G46010, AT5G22480, AT3G57540, AT2G24615, AT3G05980, MEE5, MYB6, AT2G43120, AT3G21770, TTL1, AT5G01790, AT2G15640, PRR3, COX10, AT2G15780, AT1G50580, AT1G76800, AT3G26240, AT3G28520,
AT4G38495, AT5G36002, AT5G61940, AT3G44780, AT5G24710, ATSTE24, AT2G36350, AT4G10430, AT1G09480, AT5G66430, AT2G34280, UBP3, LPA3, DREB26, AT1G53420, AT2G08986, AT2G38100, AT5G33390, AT4G14090, AT5G40900, AT4G34332, AT1G54575, VCS, GRF2, AT3G49060,
AT3G62499, AT1G08580, AT2G41980, SNOR108, PLSP1, NAKR3, MIR157c, AT1G69290, AT1G02300, THO7, AT5G54145, AT3G56350, AT3G62360, AT1G03620, AT3G12340, AT2G41890, AT1G70720, ARK3, AT5G03620, AT1G49015, AT5G09500, AT3G58050, AT5G61360, AT4G21902, AT5G24510,
CLPC1, AT1G61020, AT3G45851, RANGAP2, AT1G22200, AT1G06515, APS1, GAI, GulLO7, AT3G15900, BTI1, ZFHD1, AT3G53294, AT3G24506, AT3G58270, AT2G25130, AT1G70550, KT5, AT4G32950, AT1G52490, AT4G22305, AT2G29452, AT1G77540, AT2G45340, AGP6,
AT2G07360, WIP3, AT1G06510, AT2G25605, AT4G30410, AT2G42930, AT5G10110, AT4G33800, FDM3, AT3G03847, AT3G43430, AT4G16510, AT2G41475, AT5G39520, NET1D, AT2G02970, AT3G27050, AT2G07170, DRL1, AT2G07213, AT2G29710, TRB1, AT1G03640, NFD2, AT2G46490,
AT2G34740, AT3G04750, emb2386, DAF1, AT5G63680, AT3G09580, AT3G22410, GOA, AT2G05970, OFP1, TAR2, AT4G01780, UPS1, AT3G03570, AT5G19570, AT2G13500, AT1G52820, AT1G09300, TET9, AT1G15600, DAR3, AT1G10400, AT5G13400, AT3G21380, FRA8,
AT3G11290, AT3G03626, AT3G24508, AT4G19950, AT4G37820, LOJ, AT2G34585, AT2G46600, PEN3, BUB3.1, LBD2, AT1G19140, AT1G24256, RPA2, AT1G11850, AT3G58480, AT5G46580, AO1, AT1G06149, AT1G61670, AT5G10660, AT4G32000, AT1G63240, AT3G06270, ATPMEPCRC,
AT1G28260, AT5G04267, MLP168, AT4G34290, FTSH6, AT5G35430, CYSD1, PIL5, MRL1, DUO3, AT5G22160, AT3G07640, AT4G33710, AT1G24310, AT2G34150, AT2G24870, RPL3P, AT5G02080, SK4, AT3G09590, UGT76B1, EDR2, AT1G78530, AT5G01800, AT5G35603,
AT5G64870, AT4G14096, AT1G28540, PBA1, ILP1, AT5G59840, AT1G10300, HWS, ELF7, LCR15, AT2G45161, ZF2, TGA6

Family: C2H2
Product: WIP domain protein 5
GEO sample: GSM1925256
